Organism: Homo sapiens
Source: miEAA, GO Annotations indirect mature

microRNAs (16):
hsa-miR-328-3p hsa-miR-6889-3p hsa-miR-1271-3p hsa-miR-3116 hsa-miR-4252 hsa-miR-6807-5p hsa-miR-6775-3p hsa-miR-155-5p hsa-miR-1226-3p hsa-miR-1291 hsa-miR-550a-3-5p hsa-miR-550b-2-5p hsa-miR-20a-5p hsa-miR-661 hsa-miR-6851-3p hsa-miR-550a-5p

microRNA set: intramolecular oxidoreductase activity, transposing C=C bonds (GO:0016863)
